# resistance to chemicals: increased (3-chlorolactic acid)

Organism: Saccharomyces cerevisiae S288C
Source: Saccharomyces Genome Database phenotype annotations

Genes whose perturbation gives this phenotype (1):
- CYC1 (cytochrome c isoform 1): reduction of function, classical genetics, glycerol carbon source, hundreds of cyc1 alleles were isolated in this study PMID:4367877

Parent terms: is a resistance to chemicals: increased
